# TG(18:1(11Z)/24:0/20:4(8Z,11Z,14Z,17Z))

Organism: Homo sapiens
Source: Harmonizome dataset HMDB Metabolites of Enzymes
Set type: metabolite
Association: protein-metabolite associations by manual literature curation
Measurement: association by literature curation

Genes (34):
APOA1, APOA4, APOA5, APOB, APOC3, APOE, CD36, CEL, CES1, CETP, CPT1A, CPT1B, CPT2, DGAT1, DGAT2, LIPA, LIPC, LIPE, LIPF, LIPG, LPL, MGLL, MOGAT1, MOGAT2, MOGAT3,
MTTP, P4HB, PLB1, PNLIP, PNLIPRP1, PNLIPRP2, PNPLA3, PNPLA4, SLC27A1

Link: http://www.hmdb.ca/metabolites/HMDB49214
